Organism: Homo sapiens
Source: DisGeNET, curated associations
Class: Disease or Syndrome

Associated genes (5):
- MAFB (MAF bZIP transcription factor B): score 0.72; CTD, ORPHANET; 1 papers
- CHN1 (chimerin 1): score 0.70; CTD, ORPHANET; 1 papers
- SALL4 (spalt like transcription factor 4): score 0.50; CTD; 2 papers
- COL25A1 (collagen type XXV alpha 1 chain): score 0.31; ORPHANET; 2 papers
- CDH2 (cadherin 2): score 0.30; GENOMICS_ENGLAND; 1 papers

Disease: Duane Retraction Syndrome
UMLS: C0013261
